Set: 8-((4-chlorophenyl)thio)cyclic-3',5'-GMP
Species: Homo sapiens
Database: Harmonizome dataset CTD Gene-Chemical Interactions
Link: http://ctdbase.org/detail.go?type=chem&acc=C055656
Set type: chemical
Association: gene-chemical associations by manual literature curation
Measurement: association by literature curation

Genes (9):
ALOX15 ARHGEF17 CEBPB FABP4 PPARG PRKG1 RHOA SRF VASP
